Gene set: anterior/posterior axis specification (GO:0009948)
Species: Danio rerio
Database: FishEnrichr library GO Biological Process 2018
Set type: genes annotated to a Gene Ontology biological process

Genes (29):
- buc (bucky ball)
- cactin (cactin)
- ccm2 (CCM2 scaffold protein)
- ccm2l (CCM2 like scaffold protein)
- cdx1a (caudal type homeobox 1a)
- cdx1b (caudal type homeobox 1 b)
- cdx4 (caudal type homeobox 4)
- chrd (chordin)
- foxd5 (forkhead box D5)
- foxh1 (forkhead box H1)
- gsc (goosecoid)
- itga5 (integrin subunit alpha 5)
- krit1 (KRIT1 ankyrin repeat containing)
- map3k3 (mitogen-activated protein kinase kinase kinase 3)
- mespaa (mesoderm posterior aa)
- mespab (mesoderm posterior ab)
- mespba (mesoderm posterior ba)
- mespbb (mesoderm posterior bb)
- mmp14a (matrix metallopeptidase 14a (membrane-inserted))
- mmp14b (matrix metallopeptidase 14b (membrane-inserted))
- ndr1 (nodal-related 1)
- pnpla6 (patatin-like phospholipase domain containing 6)
- rap1b (RAP1B, member of RAS oncogene family)
- rela (RELA proto-oncogene, NF-kB subunit a)
- rgs18 (regulator of G protein signaling 18)
- ripply1 (ripply transcriptional repressor 1)
- ripply2 (ripply transcriptional repressor 2)
- rnf2 (ring finger protein 2)
- zic3 (zic family member 3 heterotaxy 1 (odd-paired homolog, Drosophila))
